# mannose-1-phosphate guanylyltransferase (GDP) activity

Organism: Arabidopsis thaliana
Source: Gene Ontology annotations
Aspect: molecular function
Evidence codes: IDA direct assay

Catalysis of the reaction: alpha-D-mannose 1-phosphate + GDP + H+ = GDP-alpha-D-mannose + phosphate.

Genes annotated directly (1):
- VTC2 (GDP-L-galactose phosphorylase 1): enables, IDA PMID:17462988

Identifier: GO:0008928
Synonyms: GDP:mannose-1-phosphate guanylyltransferase activity
Parent terms: is a guanylyltransferase activity
